Organism: Mus musculus
Source: Enrichr library MGI Mammalian Phenotype Level 3
Set type: genes associated with a phenotype

Genes (621):
Abca12, Abca3, Abcg1, Abl1, Acan, Ace2, Ache, Ackr3, Adamts2, Adipoq, Adk, Adm, Adora1, Aff4, Agrn, Ahr, AI848100, Aire, Akap8, Akt1, Aktip, Aldh1a1, Aldh1a3, Alpl, Ano1,
Ap3b1, Apoe, Aqp1, Aqp3, Aqp5, Arhgap5, Arid4a, Ascl1, Asthm1, Asthm2, Atf2, Atf3, Atoh1, Atox1, Atp1a2, Atp2a1, Atp2a2, Atp7a, B4galnt1, Bag3, Bag6, Bcl6, bd, Bdnf, Bhr1,
Bhr2, Bin3, Bloc1s6, Bmi1, Bmp4, Bmper, Bmpr1a, Bpnt2, Brca1, Bsg, C3ar1, Cacna1a, Cacna2d2, Cadps, Calca, Caprin1, Card11, Carm1, Cask, Cav1, Cbfb, Cbl, Cby1, Ccl11, Ccn2,
Ccnd1, Ccr1, Ccr2, Ccr3, Cd14, Cdc73, Cdk5, Cdkn1a, Cdkn1b, Cdkn1c, Cebpa, Cebpe, Celsr3, Cftr, Chd2, Chrm1, Chrm2, Chrm3, Chrng, Chst11, Cisd2, Clca1, Cmklr1, Col11a1, Col1a1,
Col2a1, Col5a2, Crh, Crhr1, Crlf2, Crocc, Csf1, Csf2, Csf2rb, Ctla4, Cul7, Cux1, Cxadr, Cxcr2, Cxcr3, Cxcr4, Cyba, Cyld, Cyp1a2, Cyp26b1, Cyp2g1, Cysltr1, Dach1, Dbnl, Dbt,
Dbx1, Dcn, DDE, Dgkd, Dhcr7, Dicer1, Disp1, Dkc1, Dlg1, Dlx2, Dlx5, Dmd, Dmrt2, Dnah1, Dnah5, Dnai1, Dnm1l, Dock1, Dph1, Dppa4, Drd1, Drd2, Drosha, Dscam, Dtx1,
Dusp1, Dvl3, E2f2, E2f3, E2f4, Ecel1, Edaradd, Ednra, Ednrb, Efemp2, Efs, Egfr, Egr1, Egr2, Eln, Eng, Ep300, Epha3, Ephx1, Epo, Erbb2, Erbb3, Esr2, Eya3, F11,
F13a1, Fasl, Fas, Fbln1, Fbln5, Fbn1, Fbxo45, Fbxw8, Fcgr2b, Ffar2, Fgf10, Fgf18, Fgf9, Fgfr2, Fgfr3, Fgfrl1, Fkbp1a, Fkbp8, Flna, Flnc, Foxa2, Foxc1, Foxc2, Foxd1, Foxd3,
Foxf1, Foxg1, Foxm1, Foxo3, Foxp2, Foxp3, Foxq1, Fst, Fut8, Fzd3, Gad1, Gata1, Gata4, Gba1, Git1, Git2, Gja1, Gja4, Glce, Gli3, Glra1, Gls, Gna11, Gnai2, Gnas,
Gnb1, Gpc3, Gphn, Gpr132, Gpr4, Gprc5a, Grem1, Grin1, Grk5, Gsc, Gsn, Gsx2, H2-Ab1, Has3, Hbb, Hbb-b1, Hck, Hcrt, Heg1, Hells, Hey2, Hhip, Hif1a, Hif1an, HLB102,
HLB171, HLB173, HLB413, HLB414, HLB454, Hmgb1, Hmox1, Hmox2, Hnf4g, Hoxa1, Hoxa5, Hoxb2, Hoxb4, Hspa5, Hspg2, Hydin, Icam2, Ifng, Igf1, Igf1r, Igf2r, Ighm, Ighmbp2, Ihh, Ikbke,
Ikzf1, Il10rb, Il12a, Il12b, Il13ra1, Il17a, Il17ra, Il1r1, Il2, Il25, Il2rg, Il33, Il4ra, Il5, Il6, Ilf3, Inppl1, Insm1, Isl2, Itch, Itga3, Itga9, Itgb1, Itgb4, Itgb6,
Jag2, Jam3, Jarid2, Jmjd6, Jund, Kat2a, Kcna2, Kcne3, Elk3, Kcnj2, Kcnk5, Kcnn3, Kcnq2, Kif1b, Kif5a, kkt, Klf5, Klf7, Kras, Ky, Lactb2, Lamc2, Lat, Lbr, Ldb3,
Lep, Lepr, Lgals3, Lgr5, Lhx4, Lhyp, Lilrb4a, Lims1, Lin7a, Lipa, Tbx1, Lmf1, Lmna, Lmnb1, Lox, Lpar4, Lpcat1, Lpl, Lrp2, Lrp4, Lta, Ltb4r1, Ltbp4, Ltc4s, Lyst,
Lyz2, Macf1, Madd, Mafb, Man1a2, Man2a1, Map3k14, Mapk6, Mapk8ip3, Mark2, Mcm2, Mdfi, Mecom, Mecp2, Mef2c, Meg3, Meox2, Met, Mir155, Mir223, Mmp10, Mmp9, Mmut, Morf4l1, Msx1,
Mt1, Psap, Mtm1, Mtor, Musk, Mycbp2, Mycn, Myf5, Myf6, Myh11, Myl2, Mylpf, Myog, Nab1, Nalcn, Ncf1, Nckap1l, Ndfip1, Ndn, Ndst1, Ndufs4, Nell1, Neu1, Nfatc1, Nfatc2,
Nfe2l2, Nfib, Nfkb1, Nfkb2, Ngfr, Nipal3, Nkx2-1, Nkx3-2, Nlgn1, NMF31, NMF65, Nos1, Nos2, Nos3, Npas3, Cnp, Npr1, Npsr1, Nr3c1, Nrg1, Nrxn1, Nrxn2, Ntf3, Ntrk2, Ntrk3,
Olig2, Olig3, P2rx2, Parl, Pask, Pax3, Pax6, Pax9, Pbx3, Pcmt1, Pdgfa, Pdgfb, Pdgfra, Pdpn, Pds5a, Pds5b, Pecam1, Penk-rs, Pex13, Pex5, Pfdn1, Phox2a, Phox2b, Pitx3, Pkdcc,
Pkhd1, Pla2g4a, Plagl1, Plat, Polb, Poll, Pou3f1, Ppargc1a, Ppme1, Prdm16, Prdx3, Prdx6, Prg2, Prkcq, Pkd1, Prkdc, Prkn, Prop1, Prox1, Prrx1, Prx, Psen2, Ptf1a, Ptgdr, Ptger2,
Ptger4, Ptges3, Ptgs1, Pthlh, Ptpn22, Ptpn6, Ptprc, Ptx3, Rab3a, Rad50, Raf1, Rag1, Rag2, Rapsn, Rb1, Rbl1, Rela, Relb, Ripply2, Rnf128, Robo1, Robo3, Rock1, Ror2, Ror1, Rora, Rspo2,
Runx1, Runx2, Runx3, Ryr1, Sc5d, Scg5, Scn2a, Scn8a, Scnn1a, Sele, Serpinb1a, Serpine1, Sfn, Sftpa1, Sftpb, Sftpc, Sftpd, Sh3bp2, Sharpin, Shh, Sim2, Sirt1, Six1, Slc12a5, Slc17a6,
Slc23a2, Slc27a4, Slc32a1, Slc5a3, Slc5a7, Slc6a9, Slit3, Smad9, Smn1, Smpd1, Snap25, Socs3, Sox11, Sox2, Sox5, Sox6, Sox9, Sp3, Sp7, Spred1, Spta1, Src, Srf, SRT, Sstr4,
Stat5a, Stat5b, Stat6, Stim1, Stk36, Sulf1, Sulf2, Supv3l1, Syne1, SZT1, Tacr1, Tank, Tbce, Tbx21, Tbx22, Tcf15, Tcf21, Tcof1, Tcra-J, Tcrb, Tcrd, Tekt2, Tfap2a, Tgfb1, Tgfb2,
Tgfb3, Th, Thbs1, Thim, Thrb, Tie1, Timp1, Timp3, Tlr4, Tlr5, Tlx3, Tnfaip8l2, Tnfrsf1a, Tnfrsf1b, Tnni3, Tom1l2, Top2b, Tph1, Tph2, Tpp1, Traf3ip2, Traf4, Trim55, Trp73, Trpa1,
Trps1, Tshz1, Tshz3, Ttll1, Tubb3, Uaca, Unc13a, Uncx, Wnt2, Wnt5a, Wnt7b, Wwtr1, Xrcc2, Ybx1, Yy1, Zap70, Zeb1, Zfand5, Zfp35

Gene list: MP0002133 abnormal respiratory system
